Organism: Homo sapiens
Source: miEAA, GO Annotations indirect mature

microRNAs (30):
hsa-miR-1199-5p hsa-miR-125b-5p hsa-miR-1271-3p hsa-miR-148a-3p hsa-miR-148b-3p hsa-miR-152-3p hsa-miR-224-5p hsa-miR-30b-5p hsa-miR-30c-5p hsa-miR-3127-3p hsa-miR-33b-3p hsa-miR-361-3p hsa-miR-4264 hsa-miR-4286 hsa-miR-4474-5p hsa-miR-4537 hsa-miR-4662a-5p hsa-miR-4713-5p hsa-miR-4797-3p hsa-miR-515-3p hsa-miR-519e-3p hsa-miR-550a-3-5p hsa-miR-550a-5p hsa-miR-5708 hsa-miR-629-3p
hsa-miR-6729-3p hsa-miR-6734-3p hsa-miR-6751-3p hsa-miR-6756-3p hsa-miR-6867-3p

microRNA set: apelin receptor binding (GO:0031704)
